# regulation of natural killer cell differentiation (GO:0032823)

Organism: Homo sapiens
Source: miEAA, GO Annotations indirect mature

microRNAs (25):
hsa-let-7f-5p, hsa-miR-374a-5p, hsa-miR-129-5p, hsa-miR-140-5p, hsa-miR-101-3p, hsa-let-7b-5p, hsa-miR-9-5p, hsa-miR-125a-5p, hsa-miR-320c, hsa-miR-30b-5p, hsa-miR-877-3p, hsa-miR-223-3p, hsa-miR-30c-5p, hsa-miR-938, hsa-miR-30a-5p, hsa-miR-874-3p, hsa-miR-30e-5p, hsa-miR-127-3p, hsa-miR-125b-5p, hsa-miR-3157-3p, hsa-let-7a-5p, hsa-miR-6886-3p, hsa-miR-30d-5p, hsa-miR-125a-3p, hsa-miR-222-3p
